Gene set: 14585372-Table2
Species: Homo sapiens
Database: Harmonizome dataset GeneSigDB Published Gene Signatures
Study: PMID:14585372
Link: http://genesigdb.org/genesigdb/signaturedetail.jsp?signatureId=14585372-Table2
Set type: PubMedID
Association: gene-PubMedID associations by PubMedID of publication reporting gene signature
Measurement: association by data aggregation

Genes (12):
- PCMT1 (protein-L-isoaspartate (D-aspartate) O-methyltransferase)
- PSAP (prosaposin)
- ESD (esterase D)
- PSMB7 (proteasome 20S subunit beta 7)
- BCLAF1 (BCL2 associated transcription factor 1)
- CCT5 (chaperonin containing TCP1 subunit 5)
- GYS1 (glycogen synthase 1)
- PLOD1 (procollagen-lysine,2-oxoglutarate 5-dioxygenase 1)
- CCNI (cyclin I)
- NUP205 (nucleoporin 205)
- EEF1A2 (eukaryotic translation elongation factor 1 alpha 2)
- AP2M1 (adaptor related protein complex 2 subunit mu 1)
